Organism: Rattus norvegicus
Source: Gene Ontology annotations
Aspect: biological process
Evidence codes: IEA electronic annotation; ISO sequence orthology

Genes annotated directly (2):
- Wdr4 (WDR4 tRNA N7-guanosine methyltransferase non-catalytic subunit): involved in, IEA; ISO
- Mettl1 (methyltransferase 1, tRNA methylguanosine): involved in, IEA; ISO

GO term: tRNA (guanine-N7)-methylation
The process whereby a guanine in a tRNA is methylated at the N7 position of guanine.
Identifier: GO:0106004
Parent terms: is a tRNA methylation; is a RNA (guanine-N7)-methylation
